Organism: Canis lupus familiaris
Source: Gene Ontology annotations
Aspect: cellular component
Evidence codes: IBA biological aspect of ancestor; IDA direct assay; IEA electronic annotation; ISS sequence or structural similarity

Genes annotated directly (16):
- PDGFB (platelet derived growth factor subunit B): located in, ISS
- TREM1 (triggering receptor expressed on myeloid cells 1): is active in, IBA; IEA
- TJP2 (tight junction protein 2): located in, IDA PMID:12507281; IEA
- PROM2 (prominin 2): located in, IDA (part of basolateral plasma membrane; part of epithelial cell) PMID:17109118; IEA
- VEGFA (vascular endothelial growth factor A): located in, ISS
- BSN (bassoon presynaptic cytomatrix protein): part of, IEA
- ITGB6 (integrin subunit beta 6): is active in, IBA; IEA | located in, IEA
- GREM1 (gremlin 1, DAN family BMP antagonist): colocalizes with, IEA
- ABCC2 (ATP binding cassette subfamily C member 2): is active in, IEA | located in, IEA
- PKD2L1 (polycystin 2 like 1, transient receptor potential cation channel): colocalizes with, IEA
- CXCR3 (C-X-C motif chemokine receptor 3): is active in, IEA | located in, IEA
- HTR3B (5-hydroxytryptamine receptor 3B): part of, IEA
- TJP3 (tight junction protein 3): located in, IDA PMID:12507281; IEA
- OCLN (occludin): located in, IDA PMID:12507281
- TJP1 (tight junction protein 1): located in, IDA PMID:12507281; IEA
- APOA4 (apolipoprotein A4): colocalizes with, IEA

Genes annotated directly: located in, IEA (256):
A0A8I3P6P0, A0A8I3Q1J0, A0A8I3RVQ1, A0A8I3S791, A0A8I3S8W0, ABCB1, ABCB11, ACE2, ACHE, ACVR1B, ADA, ADAM10, ADAM15, ADAMTS7, ADAMTS9, ADGRA2, ADGRG6, ADGRV1, ADRA2B, ADTRP, AGER, AJAP1, ANGPTL3, ANXA1, ANXA4,
ANXA9, APOH, AQP11, ART1, ATP5IF1, BACE1, BCAM, BGN, BMP10, BMPR1A, BMPR2, C1QA, C1QBP, C1R, C2, C3, CAPN5, CCR10, CCR5, CCR6, CCR7, CD14, CD151, CD2, CD22,
CD27, CD28, CD34, CD44, CD58, CD63, CD74, CD8B, CD9, CD93, CDH2, CDH5, CEACAM20, CFB, CFTR, CLEC17A, CLEC7A, CLIC4, CLMP, CLU, CNTN2, CNTNAP2, CSF1R, CX3CR1, DCBLD2,
DIP2A, DSCAML1, DSG2, DUOX1, EGFL8, EGFR, ELSPBP1, ENPP3, EPHA2, EPHB6, ERP29, ERP44, F2R, FAM234A, FAP, FASLG, FCER1G, FCN2, FCRL4, FGB, FGF10, FGF22, FGFBP1, FGG, FLT3LG,
FURIN, FUT4, FZD1, FZD10, FZD3, FZD4, FZD5, FZD9, GHR, GHRHR, GP6, GRIN2A, HAVCR1, HBEGF, HCST, HHIP, HJV, HLA-DMA, HMGB1, HNRNPU, HSPA2, HSPA5, HYAL4, IL12A, IL12B,
IL15RA, IL17RB, IL2RB, INTU, ITGA1, ITGA6, ITGB2, ITGB4, JAM2, KCNA1, KCNA5, KCNE2, KCNH2, KCNH5, KCNQ3, KIT, KLRK1, L1CAM, LAMP1, LAMP3, LBP, LIPG, LMAN2, LOC102156626, LOC111097660,
LOC479600, LOC484960, LPAR1, LPAR2, LRFN1, LRFN2, LRP2, LRP4, LRP6, LRPAP1, LRRC32, LRRC8A, LTF, LY6D, MASP1, MASP2, MIF, MPL, MPZL1, MRC1, NCAM1, NECTIN2, NLGN1, NLGN2, NOD2,
NOTCH1, NOTCH2, NRROS, NTRK1, OSCAR, PACC1, PDGFC, PDGFRA, PDGFRB, PEBP1, PHB1, PLA2G1B, PLA2R1, PLVAP, PRLR, PRNP, PROM1, PTPRC, PTPRJ, PXDN, RALA, RAMP3, RC3H2, RGMA, ROS1,
RSPO2, RTN4RL1, RTN4RL2, SCARA5, SCN5A, SCUBE1, SCUBE2, SCUBE3, SELL, SERPINF2, SFRP1, SFRP4, SKIC2, SLAMF1, SLAMF9, SLC26A9, SLC32A1, SLC3A2, SLC46A2, SLC4A4, SLC6A3, SORL1, SORT1, SRPX2, STX4,
SULF1, SULF2, TGFBR2, THBD, THBS1, THY1, TLR2, TLR4, TMEM102, TMX3, TNF, TNFRSF11A, TNFRSF12A, TNFSF18, TNN, TNS1, TREM2, TRPC4, TRPV2, TSPAN33, TSPAN8, TYROBP, VAMP4, VAMP5, VASN,
VWDE, WNT1, WNT3A, WNT5A, WNT5B, WNT6

Genes annotated directly: is active in, IBA | located in, IEA (70):
A0A8I3MEX4, A0A8I3NMD0, A0A8I3Q0E9, ANOS1, ANTXR1, ANTXR2, ANTXRL, BST2, CD200, CD36, CEACAM1, CLSTN2, CLSTN3, CST8, DCSTAMP, EGFL7, ENPP1, GLDN, GPC1, GPC2, GPC3, GPC4, GPC5, GPC6, HAVCR2,
IGSF5, ISLR2, ITGA2, ITGA2B, ITGA3, ITGA4, ITGA5, ITGA8, ITGAL, ITGAM, ITGAV, ITGB1, ITGB3, ITGB5, ITGB7, ITGB8, ITGBL1, KLRB1, LOC100688321, LOC609557, LOC611363, LRFN3, LRFN4, LRFN5, MSLNL,
MXRA8, NGFR, NRADD, OTOA, PCSK6, PDIA3, PDIA4, RAMP1, RAMP2, RTP1, SDC1, SDC3, SDC4, SLC6A1, SMIM1, STRC, TIGIT, TREML2, TREML7, WIF1

Genes annotated directly: located in, IEA; ISS (4):
APP FZD6 TGFB1 CALR

Genes annotated directly: is active in, IBA (29):
IL36R IL18R1 ITGA9 GP2 IL1R2 DCC ENG LOC111092907 IL18RAP LAG3 ITGAE NEO1 CRIPTO A0A8I3PXC6 AMBP ITGA7 UMODL1 CUZD1 LOC100683252 A0A8I3PNS2 ZPLD1 IL1RAPL1 UMOD LOC119866326 KLRD1
IL1RAP ITGA11 ITGA10 KLRA1

Genes annotated directly: is active in, IEA (15):
MYD88, IL23R, MYH9, SLC1A1, LOC482849, MDGA1, GABRB3, SARM1, TMIGD1, CHRD, RS1, GPR37, DAG1, IRAK1, KCNJ1

Genes annotated directly: located in, ISS; IEA (5):
AAMP IL2RG ACKR3 CD40LG KRT10

Further genes annotated to more specific terms (228):
ENTPD1, TNFRSF4, CD8A, A0A8I3MHS7, IL9R, CXCR6, A0A8I3N5K8, LOC490399, CLEC2B, CD1B, IL3RA, LOC486076, CTLA4, CCR3, AGTR1, A0A8I3RZG6, A0A8I3P5W8, IL6R, F2, CD1D, DLA-12, CD276, LEPR, MFGE8, A0A8I3N5M8,
TRPM8, A0A8I3Q4C9, P18466, CD86, IZUMO1R, ICOSLG, BDKRB1, CLEC4F, CRLF1, CSF3R, IL13, PDCD1LG2, TGFBR3, RXFP3, A0A8I3S664, FCGR2B, PLET1, HEPACAM, ABCA1, FCRL2, GLRA1, CD3E, SPA17, S1PR1, TFR2,
CD79B, ANPEP, ACKR4, DNAI2, BTNL9, IL11RA, LY9, CXCL10, LOC111093726, RTBDN, VSTM5, VTCN1, FCRLB, A0A8I3RZ11, PRND, A0A8I3P952, CXCR4, BDKRB2, SLC4A3, IL12RB2, IL6ST, SCNN1A, EPOR, ENPEP, LOC476816,
CSF2RB, AZGP1, LOC119876498, NT5E, BTN2A2, CNTFR, CLEC2D, CHRNA4, CXCR2, LOC482199, LOC611565, TFRC, ADAM20, CD19, IL12RB1, ALCAM, FCGRT, LOC119876868, CLEC12B, CD3D, ROBO4, CCRL2, LOC484865, PECAM1, ADAM1A,
GFRA1, LOC100683099, CD5, ASTN1, CCR4, TNFRSF13B, CRLF2, IL7R, CD24, A0A8I3S0D9, SCNN1G, A0A8I3S4T9, LY6G6C, CXCR5, LOC106557878, ADGRA3, PDCD1, LIFR, LOC482200, LRRC24, TLR8, XCR1, FCGR1A, TCN2, CD226,
GFRA2, A0A8I3NGL4, SELE, ACE, CD248, MOG, IL4R, A0A8I3QCN3, ASGR1, CD84, GFRA4, IL2RA, LOC100682670, BTN1A1, FCRL6, TNFRSF9, LOC119872887, FCRL5, P2RX1, RTN4R, CD1A8, CHRNA7, SLC22A11, CD163, CCR9,
A0A8I3Q225, FCRL1, AMOT, CCR2, LOC100856021, MS4A1, A0A8I3Q360, CD4, MCAM, IL5RA, ADAM21, EFNA5, A0A8I3S364, IL13RA2, FAS, A0A8I3SA57, A0A8I3P160, LOC478984, B2M, IL31RA, CD244, LOC609612, TNFRSF14, MS4A2, ADAM29,
OSMR, ICOS, TNFRSF13C, IGSF21, LOC119869018, HFE, BTNL2, TMC1, SERPINA5, GFRAL, CD3G, FCER1A, NEU3, LY6G5C, SCNN1B, ATP6AP2, GSR, AGTR2, SEMA7A, P4HB, TRDC, LY6G6D, DLA-79, IL13RA1, ITGAD,
IL21R, LCT, CCR1, SLAMF7, MILR1, CDH13, CTSK, CD80, CD79A, CSF2RA, GPR25, TNFRSF18, SLAMF8, ASGR2, CD274, KCNMA1, TMEM123, DLA88, LOC119877581, CD40, ERMAP, SPN, CLEC4G, FCER2, A0A8I3NRG2,
LY6G5B, LOC100686341, FCRLA

GO term: cell surface
The external part of the cell wall and/or plasma membrane.
Identifier: GO:0009986
Synonyms: cell associated; cell bound
Parent terms: is a cellular anatomical structure
Child terms with annotated genes: external side of plasma membrane (310)
